Organism: Homo sapiens
Source: miEAA, GO Annotations indirect mature

microRNAs (52):
hsa-miR-1251-3p, hsa-miR-129-1-3p, hsa-miR-129-2-3p, hsa-miR-1304-5p, hsa-miR-141-5p, hsa-miR-149-5p, hsa-miR-183-5p, hsa-miR-18a-3p, hsa-miR-193b-3p, hsa-miR-202-5p, hsa-miR-204-5p, hsa-miR-211-5p, hsa-miR-222-3p, hsa-miR-3123, hsa-miR-3124-3p, hsa-miR-3145-5p, hsa-miR-337-3p, hsa-miR-3685, hsa-miR-384, hsa-miR-3927-5p, hsa-miR-4287, hsa-miR-4288, hsa-miR-4685-3p, hsa-miR-4691-5p, hsa-miR-4719,
hsa-miR-4755-5p, hsa-miR-4771, hsa-miR-4778-3p, hsa-miR-484, hsa-miR-5006-3p, hsa-miR-5088-3p, hsa-miR-518a-5p, hsa-miR-519d-5p, hsa-miR-527, hsa-miR-544a, hsa-miR-5583-3p, hsa-miR-5584-3p, hsa-miR-6071, hsa-miR-623, hsa-miR-627-3p, hsa-miR-632, hsa-miR-633, hsa-miR-6738-3p, hsa-miR-6749-3p, hsa-miR-6792-3p, hsa-miR-6814-5p, hsa-miR-6828-3p, hsa-miR-6832-3p, hsa-miR-6875-3p, hsa-miR-6886-3p,
hsa-miR-8083, hsa-miR-885-5p

microRNA set: RZZ complex (GO:1990423)
